# TMEM214

Organism: Homo sapiens
Source: miEAA, miRTarBase mature

microRNAs (47):
- hsa-miR-1252-5p
- hsa-miR-143-3p
- hsa-miR-146a-5p
- hsa-miR-146b-5p
- hsa-miR-15a-5p
- hsa-miR-185-5p
- hsa-miR-1910-3p
- hsa-miR-2392
- hsa-miR-2467-3p
- hsa-miR-3135a
- hsa-miR-3190-3p
- hsa-miR-3202
- hsa-miR-3612
- hsa-miR-3616-3p
- hsa-miR-3714
- hsa-miR-3925-5p
- hsa-miR-3975
- hsa-miR-4269
- hsa-miR-4306
- hsa-miR-4432
- hsa-miR-4443
- hsa-miR-4457
- hsa-miR-4514
- hsa-miR-4533
- hsa-miR-4534
- hsa-miR-4644
- hsa-miR-4692
- hsa-miR-4708-5p
- hsa-miR-4742-5p
- hsa-miR-4770
- hsa-miR-4774-3p
- hsa-miR-4795-5p
- hsa-miR-4802-5p
- hsa-miR-510-5p
- hsa-miR-548u
- hsa-miR-593-5p
- hsa-miR-605-3p
- hsa-miR-6088
- hsa-miR-634
- hsa-miR-650
- hsa-miR-6511a-5p
- hsa-miR-6715b-5p
- hsa-miR-6735-5p
- hsa-miR-6888-5p
- hsa-miR-7153-5p
- hsa-miR-7161-5p
- hsa-miR-8082
